T cell mediated cytotoxicity
Bos taurus, Gene Ontology annotations

The directed killing of a target cell by a T cell through the release of granules containing cytotoxic mediators or through the engagement of death receptors.

Identifier: GO:0001913
Synonyms: T cell mediated apoptosis; T cell mediated cell death; T cell mediated cell killing; T lymphocyte mediated cytotoxicity; T-cell mediated apoptosis; T-cell mediated cell death
Parent terms: is a leukocyte mediated cytotoxicity; is a T cell mediated immunity
Child terms with annotated genes: cytotoxic T cell degranulation (3)
Aspect: biological process
Evidence codes: IBA biological aspect of ancestor; ISS sequence or structural similarity

Genes annotated directly (3):
- CTSH (cathepsin H): involved in, ISS
- EMP2 (epithelial membrane protein 2): involved in, ISS
- PRF1 (perforin 1): involved in, IBA

Further genes annotated to more specific terms (3):
- STX11 (syntaxin 11)
- STXBP2 (syntaxin binding protein 2)
- VAMP8 (vesicle associated membrane protein 8)
